Disease: X-linked spinocerebellar ataxia 1
Species: Caenorhabditis elegans
Database: Alliance of Genome Resources disease annotations
Description: An X-linked cerebellar ataxia characterized by hypotonia at birth, delayed motor development, gait ataxia, difficulty standing, dysarthria, and slow eye movements that has material basis in hemizygous mutation in the ATP2B3 gene on chromosome Xq28.
Identifier: DOID:0111829
Synonyms: ATP2B3-RELATED DISORDER; Olivopontocerebellar Atrophy, X-Linked; OPCAX; OPCA, X-Linked; SCAX1; X-linked progressive cerebellar ataxia
Parent terms: is a X-linked recessive disease; is a X-linked cerebellar ataxia; is a olivopontocerebellar atrophy; is a Spinocerebellar Ataxias
Evidence codes: IEA electronic annotation

Associated genes (3):
- mca-1 (Plasma membrane calcium-transporting ATPase mca-1): implicated via orthology, IEA based on ATP2B3 (Hsa)
- mca-2 (Calcium-transporting ATPase): implicated via orthology, IEA based on ATP2B3 (Hsa)
- mca-3 (Calcium-transporting ATPase): implicated via orthology, IEA based on ATP2B3 (Hsa)
